Elevated expression in vagina (tissue)
Homo sapiens, Human Protein Atlas

Genes (151):
- SPINK7: (group enriched, 601.8 nTPM)
- FABP5: (tissue enhanced, 3490.8 nTPM)
- RNF225: (tissue enhanced, 2.4 nTPM)
- GJB2: (group enriched, 501.5 nTPM)
- IVL: (group enriched, 223.1 nTPM)
- FAM25A: (tissue enhanced, 179.4 nTPM)
- VSIG10L: (tissue enhanced, 25.5 nTPM)
- EVPLL: (tissue enhanced, 8.6 nTPM)
- CSTA: (tissue enhanced, 1836.0 nTPM)
- RAET1E: (tissue enhanced, 18.1 nTPM)
- TMPRSS11D: (tissue enhanced, 77.9 nTPM)
- GRHL3 (grainyhead like transcription factor 3): (tissue enhanced, 42.5 nTPM)
- ISL1: (tissue enhanced, 15.2 nTPM)
- RNF223: (group enriched, 12.4 nTPM)
- S100A9: (group enriched, 13777.0 nTPM)
- PI16: (tissue enhanced, 143.1 nTPM)
- PLEKHN1 (pleckstrin homology domain containing N1): (tissue enhanced, 25.0 nTPM)
- KRT13: (tissue enhanced, 12358.9 nTPM)
- A2ML1: (tissue enhanced, 199.8 nTPM)
- PINX1: (tissue enhanced, 4.6 nTPM)
- EPHX3: (group enriched, 35.0 nTPM)
- FGFBP1: (tissue enhanced, 167.8 nTPM)
- TMPRSS11A: (group enriched, 39.0 nTPM)
- PI3: (tissue enhanced, 1668.8 nTPM)
- NUAK2: (tissue enhanced, 42.5 nTPM)
- GSDMC: (tissue enhanced, 12.4 nTPM)
- EVX1: (tissue enhanced, 3.4 nTPM)
- LY6D: (tissue enhanced, 508.8 nTPM)
- SFN: (tissue enhanced, 678.0 nTPM)
- SERPINB13: (group enriched, 128.9 nTPM)
- CRYBG2: (group enriched, 24.3 nTPM)
- SULT2B1: (tissue enhanced, 152.9 nTPM)
- PLA2G4D: (group enriched, 18.2 nTPM)
- EMP1: (tissue enhanced, 705.5 nTPM)
- KRT16: (tissue enhanced, 476.3 nTPM)
- CARD14: (tissue enhanced, 4.9 nTPM)
- SOX7: (tissue enhanced, 40.8 nTPM)
- SPRR1B: (tissue enhanced, 1767.0 nTPM)
- SALL3: (group enriched, 6.8 nTPM)
- GPR87: (tissue enhanced, 27.8 nTPM)
- HOXD13: (group enriched, 15.1 nTPM)
- NOD2: (tissue enhanced, 10.2 nTPM)
- MUC21: (tissue enhanced, 237.8 nTPM)
- SBSN: (tissue enhanced, 717.4 nTPM)
- RAPGEFL1: (tissue enhanced, 109.8 nTPM)
- S100A8: (tissue enhanced, 16753.2 nTPM)
- EVPL: (tissue enhanced, 102.1 nTPM)
- CERS3: (tissue enhanced, 29.4 nTPM)
- CRABP2 (cellular retinoic acid binding protein 2): (group enriched, 589.7 nTPM)
- KLK12: (group enriched, 35.2 nTPM)
- SACK1C: (group enriched, 14.2 nTPM)
- S100A7A: (group enriched, 2.6 nTPM)
- DEFB103A: (tissue enhanced, 9.5 nTPM)
- NCCRP1: (group enriched, 171.2 nTPM)
- PPL: (tissue enhanced, 274.1 nTPM)
- SCNN1B: (tissue enhanced, 55.5 nTPM)
- PKP1: (tissue enhanced, 192.1 nTPM)
- SERPINB4: (group enriched, 150.8 nTPM)
- PERP: (group enriched, 423.8 nTPM)
- PLA2G3: (group enriched, 7.2 nTPM)
- BNIPL: (group enriched, 64.5 nTPM)
- TP63: (tissue enhanced, 52.6 nTPM)
- LYPD3: (tissue enhanced, 483.6 nTPM)
- TTC22: (tissue enhanced, 45.7 nTPM)
- EVX2: (tissue enhanced, 1.0 nTPM)
- GJB5: (tissue enhanced, 33.8 nTPM)
- CAPNS2 (calpain small subunit 2): (tissue enhanced, 33.3 nTPM)
- SERPINB3: (group enriched, 669.9 nTPM)
- EDN2: (tissue enhanced, 31.7 nTPM)
- CLDN17: (group enriched, 6.9 nTPM)
- HPSE2 (heparanase 2 (inactive)): (tissue enhanced, 21.8 nTPM)
- FOXN1: (tissue enhanced, 10.0 nTPM)
- RAET1L: (group enriched, 13.4 nTPM)
- GREM1: (tissue enhanced, 63.4 nTPM)
- SULT1E1: (tissue enhanced, 29.0 nTPM)
- SDR9C7: (tissue enhanced, 20.1 nTPM)
- TNFSF9 (TNF superfamily member 9): (tissue enhanced, 9.1 nTPM)
- GJB6: (tissue enhanced, 163.9 nTPM)
- MUC4 (mucin 4, cell surface associated): (tissue enhanced, 14.5 nTPM)
- KRT6C: (tissue enhanced, 322.2 nTPM)
- KLK8: (group enriched, 47.8 nTPM)
- HOXD11 (homeobox D11): (tissue enhanced, 4.3 nTPM)
- LCE3E: (tissue enhanced, 43.4 nTPM)
- RHCG (Rh family C glycoprotein): (group enriched, 1649.9 nTPM)
- IGFL1 (IGF like family member 1): (tissue enhanced, 32.6 nTPM)
- TMPRSS11F: (group enriched, 4.7 nTPM)
- SPRR3: (tissue enhanced, 6111.3 nTPM)
- MAB21L4 (mab-21 like 4): (tissue enhanced, 58.4 nTPM)
- KLK11: (tissue enhanced, 179.1 nTPM)
- KRT15 (keratin 15): (tissue enhanced, 627.8 nTPM)
- CALML3: (tissue enhanced, 317.6 nTPM)
- KLK13: (tissue enhanced, 186.7 nTPM)
- GPR78: (group enriched, 1.8 nTPM)
- CRCT1: (tissue enhanced, 806.6 nTPM)
- IL20RB: (group enriched, 74.4 nTPM)
- SPINK6: (tissue enhanced, 10.9 nTPM)
- LCE3D: (tissue enhanced, 199.4 nTPM)
- TMPRSS11B: (tissue enhanced, 113.7 nTPM)
- GRHL1: (tissue enhanced, 65.5 nTPM)
- SPRR2D: (tissue enhanced, 486.9 nTPM)
- FAM25G: (group enriched, 9.8 nTPM)
- IRX4: (tissue enhanced, 11.0 nTPM)
- CRNN: (tissue enhanced, 1617.4 nTPM)
- CIMAP2: (tissue enhanced, 4.1 nTPM)
- SPRR2A: (tissue enhanced, 1296.9 nTPM)
- HES2: (tissue enhanced, 17.9 nTPM)
- NECTIN4: (group enriched, 56.4 nTPM)
- PGLYRP4: (group enriched, 9.0 nTPM)
- ENDOU: (tissue enhanced, 29.9 nTPM)
- CLCA2: (tissue enhanced, 53.4 nTPM)
- KLK10 (kallikrein related peptidase 10): (group enriched, 60.0 nTPM)
- S100A7: (tissue enhanced, 1368.9 nTPM)
- NMU: (tissue enhanced, 29.4 nTPM)
- HEPHL1: (group enriched, 4.2 nTPM)
- TPRG1: (tissue enhanced, 31.9 nTPM)
- SERPINB12: (group enriched, 37.0 nTPM)
- MALL: (tissue enhanced, 189.9 nTPM)
- FAM25C: (group enriched, 10.1 nTPM)
- KRTDAP: (tissue enhanced, 2040.8 nTPM)
- HOXD10 (homeobox D10): (tissue enhanced, 24.8 nTPM)
- PRSS22: (tissue enhanced, 23.8 nTPM)
- MAL: (tissue enhanced, 835.9 nTPM)
- CYP4F22: (tissue enhanced, 21.5 nTPM)
- TMEM40: (group enriched, 77.3 nTPM)
- ZNF750: (tissue enhanced, 50.6 nTPM)
- RNF39: (tissue enhanced, 22.7 nTPM)
- HOXD12: (tissue enhanced, 1.1 nTPM)
- EDN3: (tissue enhanced, 102.4 nTPM)
- GPR15LG: (group enriched, 123.1 nTPM)
- SPINK5: (group enriched, 552.2 nTPM)
- RNF222: (tissue enhanced, 5.7 nTPM)
- TNS4: (tissue enhanced, 70.2 nTPM)
- KRT5: (group enriched, 2417.1 nTPM)
- SPRR1A: (tissue enhanced, 1903.3 nTPM)
- RHOV: (tissue enhanced, 92.9 nTPM)
- TP53AIP1: (group enriched, 13.8 nTPM)
- SLURP2: (tissue enhanced, 216.7 nTPM)
- TMPRSS11E: (tissue enhanced, 156.3 nTPM)
- ISL2: (tissue enhanced, 3.4 nTPM)
- S100A14: (tissue enhanced, 1167.7 nTPM)
- TRIM29: (tissue enhanced, 361.7 nTPM)
- DSG3: (tissue enhanced, 115.5 nTPM)
- CNFN (cornifelin): (tissue enhanced, 1350.2 nTPM)
- PRSS27: (group enriched, 125.1 nTPM)
- PITX1: (tissue enhanced, 194.5 nTPM)
- PTK6: (tissue enhanced, 41.0 nTPM)
- KRT6A: (group enriched, 4763.0 nTPM)
- ALOX12: (tissue enhanced, 95.8 nTPM)
- BARX2: (tissue enhanced, 66.3 nTPM)
- TMEM79: (tissue enhanced, 59.1 nTPM)
- CLIC3: (group enriched, 176.1 nTPM)
